# Myopericytoma

Organism: Homo sapiens
Source: DisGeNET, all sources
Class: Neoplastic Process

Score below 0.1, mostly text-mined (6):
PDGFRB, RELA, SRF, ACTB, BRAF, MYO1B

UMLS: C1302808
